Gene list: chp1
Species: Homo sapiens
Database: Harmonizome dataset GeneRIF Biological Term Annotations
Description: calcineurin-like EF-hand protein 1. This gene encodes a phosphoprotein that binds to the Na+/H+ exchanger NHE1. This protein serves as an essential cofactor which supports the physiological activity of NHE family members and may play a role in the mitogenic regulation of NHE1. The protein shares similarity with calcineurin B and calmodulin and it is also known to be an endogenous inhibitor of calcineurin activity. [provided by RefSeq, Jul 2008] (NCBI Entrez Gene Database, 11261)
Set type: biological term
Association: gene-biological term associations from literature-supported statements describing functions of genes
Measurement: association by literature curation

Genes (7):
- CHORDC1 (cysteine and histidine rich domain containing 1)
- EZR (ezrin)
- ITGB1BP2 (integrin subunit beta 1 binding protein 2)
- NOD1 (nucleotide binding oligomerization domain containing 1)
- PPP5C (protein phosphatase 5 catalytic subunit)
- SUGT1 (SGT1 assembly cochaperone of MIS12 kinetochore complex)
- TESC (tescalcin)
